GO term: P-type transmembrane transporter activity
Species: Caenorhabditis elegans
Database: Gene Ontology annotations
Description: Primary active transporter that auto-phosphorylates (hence P) at a key conserved aspartate residue, generating a conformational change that allows transport of the substrate. Hydrolysis of the phosphorylated Asp residue, catalyzed by the actuator (A) domain, results in another state with occluded substrates. Upon dissociation of Mg2+ and Pi, the enzyme reverts to the initial state, in which the counter-transported substrate is released into the cytosol.
Identifier: GO:0140358
Synonyms: E1-E2 ATPase; P-type ATPase
Parent terms: is a ATPase-coupled transmembrane transporter activity
Child terms with annotated genes: P-type ion transporter activity (12)
Aspect: molecular function
Evidence codes: IEA electronic annotation

Genes annotated directly: enables, IEA (4):
- catp-5 (Cation-transporting ATPase;Cation-transporting ATPase catp-5)
- catp-7 (Cation-transporting ATPase)
- catp-6 (Cation-transporting ATPase 13A3;Cation-transporting P-type ATPase N-terminal domain-containing protein;putative cation-transporting ATPase catp-6)
- catp-8 (putative manganese-transporting ATPase catp-8)

Further genes annotated to more specific terms (9):
catp-4, D1007.15, eat-6, mca-1, mca-2, mca-3, pmr-1, sca-1, vha-14
